Organism: Homo sapiens
Source: Harmonizome

CDH1, RHO, ROCK2 (PMC1951751__F10; A model for the regulation of AJC disassembly in calcium-depleted cells (Pathway Figure Optical Character Recognition, ))
LTB, RELA, RELB, TAB1, TAB2, TAB3 (PMC3229968__F1; Deciphering the role of Nuclear FactorKB in cellular senescence (Pathway Figure Optical Character Recognition, ))
BRAF, CRK, CRKL, GRB2, SRC (PMC3116873__F1; Oncogenic CagA Promotes Gastric Cancer Risk via Activating ERK Signaling Pathways: A Nested Case-Control Study (Pathway Figure Optical Character Recognition, ))
CDC25A, CDK2, SMAD4 (PMC307558__F1; TGFB signaling pathway (Pathway Figure Optical Character Recognition, ))
FOXO3, RUNX1, SMAD3, SMAD4 (PMC3191464__F2; Model depicting the pathway of TGFBeta-mediated Bim regulation and apoptosis (Pathway Figure Optical Character Recognition, ))
BCL2, CDK4, MET (PMC2769253__F4; MicroRNAs in cancer (Pathway Figure Optical Character Recognition, ))
SMAD2, SMAD4, TGFB1 (PMC2679403__F4; PRO mapping to the Reactome TGF-beta signaling pathway (Pathway Figure Optical Character Recognition, ))
ADIPOR1, ADIPOR2, PDK1 (PMC2781329__F4; Schematic diagram for HO-1 modulation of signaling pathway and adiponectin, EET levels, and vascular function (Pathway Figure Optical Character Recognition, ))
AKT2, CDK2, GSK3B, MTOR, SKP2, TSC2 (PMC3031501__F8; Ablation of Akt2 Induces Autophagy through Cell Cycle Arrest, the Downregulation of p70S6K, and the Deregulation of Mitochondria in MDA-MB231 Cells (Pathway Figure Optical Character Recognition, ))
EGF, TGFA, TNF, VTN (PMC3065201__F1; Schematic diagram illustrating an overview of cellular injury and inflammatory-mediated steps in development of leiomyoma as compared with uterine scar formation caused by mechanical injury (i.e., myomectomy and cesarean delivery) (Pathway Figure Optical Character Recognition, ))
IFNG, IFNGR1, IFNGR2, IL12RB1, IL12RB2 (PMC2517664__F2; A simplified diagram of the key type-1 cytokine/receptor interactions relevant for immunity against intracellular bacteria, derived from published gene knockout mouse studies (Pathway Figure Optical Character Recognition, ))
CLK2, HUS1, PRMT5 (PMC2691592__F7; Caenorhabditis elegans Protein Arginine Methyltransferase PRMT-5 Negatively Regulates DNA Damage-Induced Apoptosis (Pathway Figure Optical Character Recognition, ))
IGF1, IGF1R, IGF2 (PMC2714639__F6; MT1-MMP expression in first trimester trophoblasts is stimulated by insulin, IGF1 and IGF2 by different signalling pathways (Pathway Figure Optical Character Recognition, ))
ATF2, ATF3, ATF4, CDC42, EIF2A, RAC1 (PMC2786873__F9; Model of amino acid starvation-induced AARE-dependent transcription in human cells (Pathway Figure Optical Character Recognition, ))
FAR1, FUS, PEF1 (PMC316922__F7; Models for the possible action of FAR1 (Pathway Figure Optical Character Recognition, ))
CIITA, IRF1, STAT1, USF1 (PMC2193492__F1; Pathways initiating transcription from pIV of the CIITA gene (Pathway Figure Optical Character Recognition, ))
ATF6, BDNF, CASP3, MTOR, TIAM1 (PMC3076924__F2; Targeting ligand-operated chaperone sigma-1 receptors in the treatment of neuropsychiatric disorders (Pathway Figure Optical Character Recognition, ))
HSD3B1, HSD3B2, SRD5A1, SRD5A2 (PMC2574839__F2; Androgen synthesis pathway and therapeutic targets (Pathway Figure Optical Character Recognition, ))
GSK3B, IRS1, OGT, PDK1 (PMC2949529__F2; O-GlcNAc Signaling: A Metabolic Link Between Diabetes and Cancer? (Pathway Figure Optical Character Recognition, ))
ATM, BID, DIABLO, FADD, XIAP (PMC2691779__F1; Schematic overview of the human tumour necrosis factor-related apoptosis-inducing ligand (TRAIL) apoptosis pathway (Pathway Figure Optical Character Recognition, ))
APC, ICAM1, IFNG, IL10, IL1B, IL6 (PMC1754372__F2; Th1- and Th2-like lymphocytes, and the key regulatory cytokines and their interactions in SS (Pathway Figure Optical Character Recognition, ))
FOXA2, HES6, HIF1A, PLOD2, SIAH2, SOX9 (PMC2964873__F1; The Siah2-HIF-FoxA2 axis in prostate cancer - new markers and therapeutic opportunities (Pathway Figure Optical Character Recognition, ))
C4A, FH, MASP1, MASP2 (PMC2727567__F1; Unwelcome Complement (Pathway Figure Optical Character Recognition, ))
BRAF, FRS2, GAB1, GRB2, RET (PMC2764635__F7; Experimental results of Rap1 pathway knockout from Falco et al (Pathway Figure Optical Character Recognition, ))
APC, FOS, JUN, TCF3 (PMC2999098__F3; CKI members in canonical Wnt signaling (Pathway Figure Optical Character Recognition, ))
BAP1, EGFR, MAPK3, NGF (PMC2247392__F2; Growth factors trigger local and long distance signalling (Pathway Figure Optical Character Recognition, ))
CDH1, CSK, RASSF8, SRC (PMC3092676__F4; Emerging molecular functions of RASSF8 (Pathway Figure Optical Character Recognition, ))
E2F1, IGF1R, IRS1, MDM2 (PMC1774670__F2; Interaction of JC virus (JCV) T-antigen with key growth regulatory pathways (Pathway Figure Optical Character Recognition, ))
AXIN1, AXIN2, PROP1, WNT4 (PMC3133937__F1; Concerted regulation of the WNT-DVL-GSK3B signaling pathway in NAc by chronic social defeat stress (Pathway Figure Optical Character Recognition, ))
EDA, ELOVL2, FADS1, FADS2 (PMC2613033__F1; Genome-Wide Association Study of Plasma Polyunsaturated Fatty Acids in the InCHIANTI Study (Pathway Figure Optical Character Recognition, ))

Collection: PFOCR Pathway Figure Associations 2023
